Organism: Caenorhabditis elegans
Source: Gene Ontology annotations
Aspect: biological process
Evidence codes: IBA biological aspect of ancestor

Genes annotated directly: involved in, IBA (4):
- daf-2 (Insulin-like receptor subunit beta;Protein kinase domain-containing protein;receptor protein-tyrosine kinase)
- ddr-2 (Discoidin domain-containing receptor tyrosine kinase B)
- lin-18 (Inactive tyrosine-protein kinase RYK)
- rict-1 (RICTOR_N domain-containing protein;Rapamycin-insensitive companion of mTOR domain-containing protein)

GO term: positive regulation of phosphatidylinositol 3-kinase/protein kinase B signal transduction
Any process that activates or increases the frequency, rate or extent of phosphatidylinositol 3-kinase/protein kinase B signal transduction.
Identifier: GO:0051897
Synonyms: positive regulation of phosphatidylinositol 3-kinase signaling/protein kinase B signal transduction; positive regulation of PI3K-PKB/Akt pathway; positive regulation of PI3K/Akt signal transduction; positive regulation of PI3K/PKB signal transduction
Parent terms: is a regulation of phosphatidylinositol 3-kinase/protein kinase B signal transduction; is a positive regulation of intracellular signal transduction
Regulates: positively regulates phosphatidylinositol 3-kinase/protein kinase B signal transduction
